# male meiotic nuclear division

Organism: Sus scrofa
Source: Gene Ontology annotations
Aspect: biological process
Evidence codes: IBA biological aspect of ancestor; IEA electronic annotation; ISS sequence or structural similarity

A cell cycle process by which the cell nucleus divides as part of a meiotic cell cycle in the male germline.

Genes annotated directly (4):
- TEX14 (testis expressed 14, intercellular bridge forming factor): involved in, IEA; IBA
- PRODH2 (proline dehydrogenase 2): involved in, IEA; IBA
- DDX4 (DEAD-box helicase 4): involved in, ISS
- MAEL (maelstrom spermatogenic transposon silencer): involved in, IBA

Genes annotated directly: involved in, IEA (12):
ASZ1 BRDT F1RX69 FIGNL1 HSF5 KCTD19 MEIOB TDRD9 TDRKH TESMIN UBR2 ZNF541

Further genes annotated to more specific terms (12):
SLC25A31 BRCA2 FOXJ3 HSF2BP TEX11 MEIOC SHCBP1L DNMT3L MEIKIN FOXJ2 ING2 RPL10L

Identifier: GO:0007140
Parent terms: is a meiotic nuclear division; part of male gamete generation
Child terms with annotated genes: male meiosis chromosome segregation (2); male meiosis cytokinesis (1); male meiosis I (13)
